Disease: gallbladder cancer
Species: Saccharomyces cerevisiae S288C
Database: Alliance of Genome Resources disease annotations
Description: A biliary tract cancer that is located in the gallbladder.
Identifier: DOID:3121
Synonyms: cancer of gallbladder; gallbladder Ca; gall bladder cancer; gall bladder cancers; gallbladder cancers; localized malignant gallbladder neoplasm
Parent terms: is a biliary tract cancer; is a Gallbladder Neoplasms
Child terms with annotated genes: gallbladder carcinoma (4)
Evidence codes: IEA electronic annotation

Associated genes (3):
- GLT1 (glutamate synthase (NADH)): marker via orthology, IEA based on DPYD (Hsa)
- MAD3 (Mad3p): marker via orthology, IEA based on BUB1B (Hsa)
- TSC11 (TORC2 complex subunit TSC11): implicated via orthology, IEA based on RICTOR (Hsa)

Further genes annotated to more specific terms (4):
ARP3, CDC28, COF1, EST2
